chromosome condensation
Homo sapiens, Gene Ontology annotations

The progressive compaction of dispersed interphase chromatin into threadlike chromosomes prior to mitotic or meiotic nuclear division, or during apoptosis, in eukaryotic cells.

Identifier: GO:0030261
Synonyms: eukaryotic chromosome condensation; nuclear chromosome condensation
Parent terms: is a chromosome organization
Child terms with annotated genes: mitotic chromosome condensation (17); meiotic chromosome condensation (3); apoptotic chromosome condensation (5)
Aspect: biological process
Evidence codes: IBA biological aspect of ancestor; IDA direct assay; IEA electronic annotation

Genes annotated directly (11):
- CBX5 (chromobox 5): involved in, IDA PMID:16127177
- CDK1 (cyclin dependent kinase 1): involved in, IEA
- EHMT2 (euchromatic histone lysine methyltransferase 2): involved in, IDA PMID:16127177
- H1-0 (H1.0 linker histone): involved in, IDA PMID:33238161; IBA
- H1-1 (H1.1 linker histone, cluster member): involved in, IDA PMID:11130728; IBA
- H1-10 (H1.10 linker histone): involved in, IDA PMID:33238161; IBA
- H1-2 (H1.2 linker histone, cluster member): involved in, IDA PMID:38530350; IBA
- H1-4 (H1.4 linker histone, cluster member): involved in, IDA PMID:33238161; IDA PMID:35581345; IDA PMID:40240600; IBA
- H1-9P (H1.9 linker histone, pseudogene): involved in, IDA PMID:12920187; IBA
- NCAPD2 (non-SMC condensin I complex subunit D2): involved in, IEA
- NCAPH2 (non-SMC condensin II complex subunit H2): involved in, IEA

Genes annotated directly: involved in, IBA (6):
- H1-3 (H1.3 linker histone, cluster member)
- H1-5 (H1.5 linker histone, cluster member)
- H1-6 (H1.6 linker histone, cluster member)
- H1-7 (H1.7 linker histone)
- H1-8 (H1.8 linker histone)
- KMT5A (lysine methyltransferase 5A)

Further genes annotated to more specific terms (19):
ACIN1 AKAP8 AKAP8L CHMP1A DFFB ERN2 GPER1 NCAPD3 NCAPG NCAPG2 NCAPH NUSAP1 PHF13 PLK1 SMC2 SMC4 TENT4A TOP2A TTN
